Organism: Homo sapiens
Source: Enrichr library Rummagene transcription factors
Set type: gene sets mined from supplementary tables of open-access papers
Resource: https://rummagene.com/

Genes (112):
ACSL4, AIF1, APOBR, APOL1, APOL2, ARHGAP15, ARHGAP22, ARHGDIB, ARL4C, CA3, CALB1, CALB2, CD226, CD24, CD37, CD53, CLCA1, CMKLR1, CMPK2, CORO1A, CPXM1, CPZ, CSF1, CTSE, CTSS,
DLK1, DOCK2, EN1, FADS1, FLT1, FN1, FYB1, GABBR2, GABRA2, GABRE, GBGT1, GBP1, GBP2, GBP3, GDF2, GJA4, GOLGA7B, GP6, H2AP, HCLS1, HEPACAM2, HMGCS1, IFITM2, IFITM3, IGFBP4,
IL10RA, IL13RA2, IL1R1, IL6ST, INPP5D, IRAG2, ITGA2B, ITGA3, ITGB2, KISS1R, LAMB3, LCP1, LDOC1, MAGEB16, MME, MX1, MX2, NCKAP1L, NDRG1, NPY1R, NTS, PASD1, PBX1, PERP, PI16,
PIK3CG, PLCB2, PNCK, PPP1R16B, PRG2, PRR9, PRSS1, PRSS2, PRSS3, PRSS3P2, RAB27B, RASSF5, REN, RHOB, RSAD2, SCG3, SLC26A9, SLC6A8, SLC7A8, SPI1, STC1, STXBP5, SYK, SYTL5, TAC3,
TIMP1, TIMP2, TMEM233, TNS4, TUBA3C, TUBA3D, ULBP1, ULBP2, ULBP3, VAV1, WAS, WFS1

Gene list: PMC4833939-13072 2016 65 MOESM9 ESM.xls-PU 1 KD SAHA SigGenes Txt-Gene AR
Study: PMC4833939
